Organism: Homo sapiens
Source: Enrichr library Rummagene signatures
Set type: gene sets mined from supplementary tables of open-access papers
Resource: https://rummagene.com/

Labelled up (35):
- ACP3 (acid phosphatase 3)
- ADRA1A (adrenoceptor alpha 1A)
- AMD1 (adenosylmethionine decarboxylase 1)
- ATM (ATM serine/threonine kinase)
- B3GNT6 (UDP-GlcNAc:betaGal beta-1,3-N-acetylglucosaminyltransferase 6)
- CLVS2 (clavesin 2)
- DMXL1 (Dmx like 1)
- EPHA5 (EPH receptor A5)
- EVX1 (even-skipped homeobox 1)
- EVX2 (even-skipped homeobox 2)
- F5 (coagulation factor V)
- FRMPD4 (FERM and PDZ domain containing 4)
- GDF7 (growth differentiation factor 7)
- GOLM1 (golgi membrane protein 1)
- GRIN3A (glutamate ionotropic receptor NMDA type subunit 3A)
- HECW1 (HECT, C2 and WW domain containing E3 ubiquitin protein ligase 1)
- KCNG3 (potassium voltage-gated channel modifier subfamily G member 3)
- MYOCD (myocardin)
- NOS1 (nitric oxide synthase 1)
- NPBWR1 (neuropeptides B and W receptor 1)
- OR51T1 (olfactory receptor family 51 subfamily T member 1)
- P2RY1 (purinergic receptor P2Y1)
- PDLIM5 (PDZ and LIM domain 5)
- PLA1A (phospholipase A1 member A)
- RORB (RAR related orphan receptor B)
- SALL3 (spalt like transcription factor 3)
- SH3RF1 (SH3 domain containing ring finger 1)
- SLC10A7 (solute carrier family 10 member 7)
- SLC30A4 (solute carrier family 30 member 4)
- SLC38A11 (solute carrier family 38 member 11)
- SLC45A3 (solute carrier family 45 member 3)
- SP8 (Sp8 transcription factor)
- STARD3NL (STARD3 N-terminal like)
- TG (thyroglobulin)
- ZNF880 (zinc finger protein 880)

Gene list: PMC4590705-13062 2015 86 MOESM1 ESM.xlsx-Gene A - Gene B UP-SL Interactions Predicted With Genes A Deleted Downregulated And Genes B Amplified Upregulated
Study: PMC4590705
